Structure: adult lateral accessory lobe
Species: Drosophila melanogaster
Database: Alliance of Genome Resources curated wild-type expression
Description: A bilaterally paired synaptic neuropil domain of the adult brain with a roughly pyramidal shape that is located inferior-lateral to the ellipsoid body and anterior-inferior to the bulb (lateral triangle). It lies behind the antennal lobe and in front of the ventral complex.
Identifier: FBbt:00003681
Synonyms: LAL; vbo; ventral body
Parent terms: is a synaptic neuropil domain; part of lateral complex
Child terms with annotated genes: lateral domain of adult lateral accessory lobe (7)

Genes expressed here (6):
- bi (bifid): (embryonic stage 11, RNA in situ) PMID:8325232
- Dh44 (Diuretic hormone 44): (adult stage, in situ reporter)
- Ir93a (Ionotropic receptor 93a): (adult stage, in situ reporter)
- Ir94e (Ionotropic receptor 94e): (adult stage, in situ reporter)
- robo1 (roundabout 1): (adult stage, immunohistochemistry) PMID:18215236
- zfh1 (Zn finger homeodomain 1): (adult stage, in situ reporter)

Further genes annotated to more specific terms (7):
beat-Vc DAT Dh44-R1 Dop1R1 Ktl sNPF tup
